# Slx1-Slx4 complex

Organism: Xenopus tropicalis
Source: Gene Ontology annotations
Aspect: cellular component
Evidence codes: IBA biological aspect of ancestor; IEA electronic annotation

A heterodimeric protein complex that possesses an endonuclease activity that specifically cleaves certain types of branched DNA structures; because such structures often form during the replication ribosomal DNA (rDNA) repeats, the complex plays a role in the maintenance of rDNA. The subunits are known as Slx1 and Slx 4 in budding and fission yeasts, and are conserved in eukaryotes.

Genes annotated directly (2):
- slx1a (SLX1 homolog A, structure-specific endonuclease subunit): part of, IEA; IBA
- slx4 (SLX4 structure-specific endonuclease subunit): part of, IEA; IBA

Identifier: GO:0033557
Parent terms: is a nuclear protein-containing complex; part of nuclear chromosome
